Organism: Homo sapiens
Source: DisGeNET, all sources
Class: Congenital Abnormality

Score 0.3 or more (5):
IRF6, BMP4, SUMO1, NECTIN1, ARHGAP29

Score 0.1 to 0.3 (3):
- MSX1 (msh homeobox 1)
- MTHFR (methylenetetrahydrofolate reductase)
- TGFA (transforming growth factor alpha)

Score below 0.1, mostly text-mined (91):
- NHLH1 (nescient helix-loop-helix 1)
- TGFB3 (transforming growth factor beta 3)
- CDH1 (cadherin 1)
- VAX1 (ventral anterior homeobox 1)
- CRISPLD2 (cysteine rich secretory protein LCCL domain containing 2)
- CBS (cystathionine beta-synthase)
- DHFR (dihydrofolate reductase)
- FOXE1 (forkhead box E1)
- GABRB3 (gamma-aminobutyric acid type A receptor subunit beta3)
- GREM1 (gremlin 1, DAN family BMP antagonist)
- NAT2 (N-acetyltransferase 2)
- BCL3 (BCL3 transcription coactivator)
- MYH9 (myosin heavy chain 9)
- PAX7 (paired box 7)
- PVR (PVR cell adhesion molecule)
- RFC1 (replication factor C subunit 1)
- TCN2 (transcobalamin 2)
- TFAP2A (transcription factor AP-2 alpha)
- WNT3 (Wnt family member 3)
- WNT9B (Wnt family member 9B)
- TP63 (tumor protein p63)
- WNT3A (Wnt family member 3A)
- NAT1 (N-acetyltransferase 1)
- AP2A1 (adaptor related protein complex 2 subunit alpha 1)
- ASL (argininosuccinate lyase)
- BHMT (betaine--homocysteine S-methyltransferase)
- CD44 (CD44 molecule (IN blood group))
- CLPTM1 (CLPTM1 regulator of GABA type A receptor forward trafficking)
- CTNND1 (catenin delta 1)
- DLG1 (discs large MAGUK scaffold protein 1)
- DLX4 (distal-less homeobox 4)
- DNTT (DNA nucleotidylexotransferase)
- DVL2 (dishevelled segment polarity protein 2)
- EGF (epidermal growth factor)
- EGFR (epidermal growth factor receptor)
- EPHA3 (EPH receptor A3)
- EVC (EvC ciliary complex subunit 1)
- FGF1 (fibroblast growth factor 1)
- FGF9 (fibroblast growth factor 9)
- FOXF2 (forkhead box F2)
- GLI2 (GLI family zinc finger 2)
- GLRB (glycine receptor beta)
- GSTM1 (glutathione S-transferase mu 1)
- GSTM2 (glutathione S-transferase mu 2)
- GSTP1 (glutathione S-transferase pi 1)
- GSTT1 (glutathione S-transferase theta 1)
- HLA-B (major histocompatibility complex, class I, B)
- HLA-DPB1 (major histocompatibility complex, class II, DP beta 1)
- HLA-DRB1 (major histocompatibility complex, class II, DR beta 1)
- JAG2 (jagged canonical Notch ligand 2)
- JARID2 (jumonji and AT-rich interaction domain containing 2)
- MTHFD1 (methylenetetrahydrofolate dehydrogenase, cyclohydrolase and formyltetrahydrofolate synthetase 1)
- NUCLEOLIN (nucleolin multifunctional protein)
- ROR2 (ROR family WNT receptor 2)
- PAX9 (paired box 9)
- ABCB1 (ATP binding cassette subfamily B member 1)
- PTCH1 (patched 1)
- NECTIN2 (nectin cell adhesion molecule 2)
- RARA (retinoic acid receptor alpha)
- SHMT1 (serine hydroxymethyltransferase 1)
- SNAI1 (snail family transcriptional repressor 1)
- TGFB1 (transforming growth factor beta 1)
- TGFBR1 (transforming growth factor beta receptor 1)
- TIMP2 (TIMP metallopeptidase inhibitor 2)
- TPM1 (tropomyosin 1)
- SLC30A1 (solute carrier family 30 member 1)
- SLC30A4 (solute carrier family 30 member 4)
- CUBN (cubilin)
- IFT88 (intraflagellar transport 88)
- AXIN2 (axin 2)
- NTN1 (netrin 1)
- HAND2 (heart and neural crest derivatives expressed 2)
- SLC25A13 (solute carrier family 25 member 13)
- SPRY2 (sprouty RTK signaling antagonist 2)
- BHMT2 (betaine--homocysteine S-methyltransferase 2)
- SLC39A1 (solute carrier family 39 member 1)
- GNMT (glycine N-methyltransferase)
- SLC39A3 (solute carrier family 39 member 3)
- LEF1 (lymphoid enhancer binding factor 1)
- CDKAL1 (CDKAL1 threonylcarbamoyladenosine tRNA methylthiotransferase)
- STK32B (serine/threonine kinase 32B)
- PDGFC (platelet derived growth factor C)
- GRHL3 (grainyhead like transcription factor 3)
- SLC30A5 (solute carrier family 30 member 5)
- MYH14 (myosin heavy chain 14)
- WNT10A (Wnt family member 10A)
- BRIP1 (BRCA1 interacting DNA helicase 1)
- MIR146A (microRNA 146a)
- MICA (MHC class I polypeptide-related sequence A)
- TMX2-CTNND1 (TMX2-CTNND1 readthrough (NMD candidate))
- LOC102724560 (cystathionine beta-synthase like)

Disease: Cleft Lip with or without Cleft Palate
UMLS: C0810364
